pyruvate secondary active transmembrane transporter activity
Escherichia coli K-12, Gene Ontology annotations

Enables the transfer of pyruvate from one side of a membrane to the other, up its concentration gradient. The transporter binds the solute and undergoes a series of conformational changes. Transport works equally well in either direction and is driven by a chemiosmotic source of energy. Secondary active transporters include symporters and antiporters.

Identifier: GO:0005477
Parent terms: is a secondary active monocarboxylate transmembrane transporter activity; is a pyruvate transmembrane transporter activity
Aspect: molecular function
Evidence codes: IBA biological aspect of ancestor; IDA direct assay

Genes annotated directly (2):
- btsT (pyruvate:H(+) symporter): enables, IDA PMID:29061664; IBA
- cstA (pyruvate transporter CstA): enables, IDA PMID:33260635; IBA
